# TG(22:5(7Z,10Z,13Z,16Z,19Z)/22:5(7Z,10Z,13Z,16Z,19Z)/22:6(4Z,7Z,10Z,13Z,16Z,19Z))[iso3]

Organism: Homo sapiens
Source: Harmonizome dataset HMDB Metabolites of Enzymes
Set type: metabolite
Association: protein-metabolite associations by manual literature curation
Measurement: association by literature curation

Genes (26):
- APOC2 (apolipoprotein C2)
- CEL (carboxyl ester lipase)
- CES1 (carboxylesterase 1)
- DGAT1 (diacylglycerol O-acyltransferase 1)
- DGAT2 (diacylglycerol O-acyltransferase 2)
- GPAT3 (glycerol-3-phosphate acyltransferase 3)
- LIPC (lipase C, hepatic type)
- LIPE (lipase E, hormone sensitive type)
- LIPF (lipase F, gastric type)
- LIPG (lipase G, endothelial type)
- LPL (lipoprotein lipase)
- MGLL (monoglyceride lipase)
- MOGAT1 (monoacylglycerol O-acyltransferase 1)
- MOGAT2 (monoacylglycerol O-acyltransferase 2)
- MOGAT3 (monoacylglycerol O-acyltransferase 3)
- MTTP (microsomal triglyceride transfer protein)
- P4HB (prolyl 4-hydroxylase subunit beta)
- PLB1 (phospholipase B1)
- PLIN4 (perilipin 4)
- PNLIP (pancreatic lipase)
- PNLIPRP1 (pancreatic lipase related protein 1)
- PNLIPRP2 (pancreatic lipase related protein 2 (gene/pseudogene))
- PNLIPRP3 (pancreatic lipase related protein 3)
- PNPLA2 (patatin like domain 2, triacylglycerol lipase)
- PNPLA3 (patatin like domain 3, 1-acylglycerol-3-phosphate O-acyltransferase)
- PNPLA4 (patatin like domain 4, phospholipase and triacylglycerol lipase)

Link: http://www.hmdb.ca/metabolites/HMDB10554
